GO term: cellular response to starvation
Species: Canis lupus familiaris
Database: Gene Ontology annotations
Description: Any process that results in a change in state or activity of a cell (in terms of movement, secretion, enzyme production, gene expression, etc.) as a result of deprivation of nourishment.
Identifier: GO:0009267
Parent terms: is a cellular response to nutrient levels; is a cellular response to stress; is a response to starvation
Child terms with annotated genes: cellular response to nitrogen starvation (7); cellular response to phosphate starvation (1); cellular response to amino acid starvation (36); cellular response to glucose starvation (30); cellular response to calcium ion starvation (4)
Aspect: biological process
Evidence codes: IBA biological aspect of ancestor; IEA electronic annotation; ISS sequence or structural similarity

Genes annotated directly (5):
- ALB (albumin): involved in, ISS
- CARTPT (CART prepropeptide): involved in, IEA; IBA
- PAK6 (p21 (RAC1) activated kinase 6): involved in, IBA
- PAK5 (p21 (RAC1) activated kinase 5): involved in, IBA
- A0A8I3PNN9: involved in, IBA

Genes annotated directly: involved in, IEA (27):
BMPR2, CLEC16A, FLCN, FOXO1, GBA1, INHBB, KLF10, KRT20, LAMP2, LRRK2, MAP1LC3C, MTOR, NUPR2, PDK4, PRKAA1, RIPOR1, SFRP1, STK26, TBC1D7, TFEB, TSC1, TSC2, TTC5, VPS41, WDR45B,
WIPI1, WIPI2

Genes annotated directly: involved in, IBA; IEA (6):
RRAGC RPTOR RRAGD RRAGB ATG14 RRAGA

Further genes annotated to more specific terms (60):
SESN2, ASNS, NUAK2, HSPA5, ATF4, ATF2, RRP8, DAP, FOXO3, GCN1, BECN1, DEPDC5, DAPL1, PLIN2, PIK3C3, TRIM32, NPRL3, MIOS, GABARAP, MAP3K5, CDKN1A, SAR1B, PRKAG2, PLIN3, WDR24,
ITFG2, EIF2AK3, NPRL2, MCU, PRKAA2, XPR1, SMDT1, ATG5, MYBBP1A, EIF2S1, SAMTOR, A0A8I3P1P7, AXIN1, PRKAG3, MAPK1, ATG7, STK11, PSENEN, NFE2L2, WDR59, ATF3, CASTOR1, SESN1, SAR1A, SESN3,
SZT2, PIK3R4, A0A8I3N7J8, PRKAG1, KPTN, BECN2, YWHAG, PMAIP1, MICU1, KICS2
